Organism: Danio rerio
Source: FishEnrichr library GO Biological Process GeneRIF Predicted zscore
Set type: genes predicted for the term from their co-expression with genes already linked to it

Genes (121):
ahctf1 ajuba anln aspm asz1 aurka aurkb avd axin1 bmb bmp15 brca2 buc ca15b caprin2 ccnb1 ccnb2 ccne1 cdc25b cdh1 cdk1 cdk2 cdt1 cenpw cep72
cnot8 cnp cnpy1 ctcf ctnna1 ctnnb2 ctsba cyp11a1.1 dazl ddx27 ddx39ab desi2 dkc1 dnmt1 drc4 dtl dvl2 elavl1a elavl2 eomesa epcam esco2 ezh2 fbl gdf3
gdf9 gspt1l hcfc1a hdac1 hells hmmr ift56 irag2 jmjd6 kif11 llgl1 lmo7b lnx2b lpar2b med24 micall2a micall2b mid1ip1l mkks mylipa nanog ncapd2 ncaph nucleolin nusap1
ofd1 pak4 pard6gb pcna pip5k1aa piwil2 plk1 plrg1 porcnl pou5f3 prmt6 rac1a racgap1 rarab rbpja ror2 ruvbl1 ruvbl2 sae1 sall4 sass6 selenoh septin9a slc16a3b slc25a25a
slc2a10 smad5 smarca4a smyd5 snai1a snu13b sox11b sox19b spns1 ssrp1a tbp tjp3 tmprss4a tnpo2a top2a tor1 ttk ube2ib uhrf1 unga wee1

Gene set: spindle assembly (GO:0051225)
